Organism: Saccharomyces cerevisiae S288C
Source: Saccharomyces Genome Database phenotype annotations

Genes whose perturbation gives this phenotype (1):
- ERG28 (Erg28p): reduction of function, classical genetics, 4α-formyl-4β-methyl-5α-cholesta-8,24-dien-3β-ol, a 4-formyl hydroxysterol and ergosterol precursor a PMID:29319811

Phenotype: chemical compound accumulation: increased (4beta-methylzymosterol-4-carbaldehyde)
Parent terms: is a chemical compound accumulation: increased
